Organism: Bos taurus
Source: Gene Ontology annotations
Aspect: biological process
Evidence codes: IBA biological aspect of ancestor; IEA electronic annotation; ISS sequence or structural similarity

Genes annotated directly (3):
- CBS (cystathionine beta-synthase): involved in, IEA
- DCTPP1 (dCTP pyrophosphatase 1): involved in, IEA; ISS; IBA
- NUDT1 (nudix hydrolase 1): involved in, IEA; IBA

GO term: DNA protection
Any process in which DNA is protected from damage by, for example, oxidative stress.
Identifier: GO:0042262
Parent terms: is a DNA metabolic process; is a cellular response to stress
